# negative regulation of blood coagulation

Organism: Macaca mulatta
Source: Gene Ontology annotations
Aspect: biological process
Evidence codes: IBA biological aspect of ancestor; IEA electronic annotation

Any process that stops, prevents, or reduces the frequency, rate or extent of blood coagulation.

Genes annotated directly (2):
- KNG1 (kininogen 1): involved in, IBA; IEA
- SERPINE1 (serpin family E member 1): involved in, IEA; IBA

Genes annotated directly: involved in, IEA (10):
F2 VTN PF4 APOE APOH THBD SERPINE2 ADTRP TFPI PROC

Further genes annotated to more specific terms (22):
- ADAMTS18 (ADAM metallopeptidase with thrombospondin type 1 motif 18)
- ALOX12 (arachidonate 12-lipoxygenase, 12S type)
- C1QTNF1 (C1q and TNF related 1)
- CD9 (CD9 molecule)
- CPB2 (carboxypeptidase B2)
- F11 (coagulation factor XI)
- F12 (coagulation factor XII)
- FGA (fibrinogen alpha chain)
- FGB (fibrinogen beta chain)
- FGG (fibrinogen gamma chain)
- KLKB1 (kallikrein B1)
- MPIG6B (megakaryocyte and platelet inhibitory receptor G6b)
- PDGFA (platelet derived growth factor subunit A)
- PDGFB (platelet derived growth factor subunit B)
- PDGFRA (platelet derived growth factor receptor alpha)
- PLAU (plasminogen activator, urokinase)
- PLG (plasminogen)
- PRKCD (protein kinase C delta)
- PRKG1 (protein kinase cGMP-dependent 1)
- SH2B3 (SH2B adaptor protein 3)
- TMX1 (thioredoxin related transmembrane protein 1)
- ZC3H13 (zinc finger CCCH-type containing 13)

Identifier: GO:0030195
Synonyms: down regulation of blood coagulation; down-regulation of blood coagulation; downregulation of blood coagulation
Parent terms: is a regulation of blood coagulation; is a negative regulation of coagulation; is a negative regulation of wound healing; is a negative regulation of hemostasis
Regulates: negatively regulates blood coagulation
Child terms with annotated genes: negative regulation of platelet activation (14); fibrinolysis (8); positive regulation of fibrinolysis (3)
